Organism: Homo sapiens
Source: Harmonizome dataset HPO Gene-Disease Associations
Set type: phenotype
Association: gene-phenotype associations by mapping disease genes to disease phenotypes
Measurement: association by data aggregation

Genes (8):
COMP DYM EIF2AK3 GNPTAB KIF22 RBM8A SALL4 TRPV4

Set: carpal bone hypoplasia
Underdevelopment of one or more carpal bones. (Human Phenotype Ontology, HP_0001498)
Link: http://compbio.charite.de/hpoweb/showterm?id=HP:0001498
